Atrophic macular change
Homo sapiens, DisGeNET, all sources

UMLS: C0423421
Class: Finding

Score 0.1 to 0.3 (24):
- GBA1 (glucosylceramidase beta 1)
- GUCA1A (guanylate cyclase activator 1A)
- GUCY2D (guanylate cyclase 2D, retinal)
- HK1 (hexokinase 1)
- NRL (neural retina leucine zipper)
- SIX6 (SIX homeobox 6)
- RDH5 (retinol dehydrogenase 5)
- PRPH2 (peripherin 2)
- RHO (rhodopsin)
- RLBP1 (retinaldehyde binding protein 1)
- RS1 (retinoschisin 1)
- ELOVL4 (ELOVL fatty acid elongase 4)
- TULP1 (TUB like protein 1)
- MAPKAPK3 (MAPK activated protein kinase 3)
- IFT140 (intraflagellar transport 140)
- DHX38 (DEAH-box helicase 38)
- MERTK (MER proto-oncogene, tyrosine kinase)
- ATF6 (activating transcription factor 6)
- ARL2BP (ARF like GTPase 2 binding protein)
- AIPL1 (AIP like 1 HSP90 co-chaperone)
- WDR19 (WD repeat domain 19)
- RAX2 (retina and anterior neural fold homeobox 2)
- DRAM2 (DNA damage regulated autophagy modulator 2)
- CFAP418 (cilia and flagella associated protein 418)
